Set: CD8A
Species: Homo sapiens
Database: Harmonizome dataset Pathway Commons Protein-Protein Interactions
Description: CD8a molecule. The CD8 antigen is a cell surface glycoprotein found on most cytotoxic T lymphocytes that mediates efficient cell-cell interactions within the immune system. The CD8 antigen acts as a coreceptor with the T-cell receptor on the T lymphocyte to recognize antigens displayed by an antigen presenting cell in the context of class I MHC molecules. The coreceptor functions as either a homodimer composed of two alpha chains or as a heterodimer composed of one alpha and one beta chain. Both alpha and beta chains share significant homology to immunoglobulin variable light chains. This gene encodes the CD8 alpha chain. Multiple transcript variants encoding different isoforms have been found for this gene. [provided by RefSeq, Nov 2011] (NCBI Entrez Gene Database, 925)
Link: http://www.ncbi.nlm.nih.gov/gene/925
Set type: interacting protein
Association: protein-protein associations from low-throughput or high-throughput protein-protein interaction data
Measurement: association by data aggregation

Genes (50):
B2M CACYBP CD1A CD1B CD1C CD28 CD3D CD59 CD80 CD86 CD8B CDK1 CHD4 CSK EIF3A GRAP2 HDAC1 HDAC2 HLA-A HLA-B HLA-C HLA-E HLA-G IL2 IL2RA
IL2RB IL2RG JUN LAT LCK LCP2 LGALS1 LNX1 LNX2 MBD2 MBD3 MTA2 PAG1 PRKCQ PTPN6 PTPRC RBBP4 RBBP7 SAP30 SHC1 SIN3A SREK1 SRSF1 UBC VAV1
